Organism: Bos taurus
Source: Gene Ontology annotations
Aspect: molecular function
Evidence codes: IEA electronic annotation; ISS sequence or structural similarity

Genes annotated directly (4):
- WDR81 (WD repeat domain 81): enables, IEA
- ATG14 (autophagy related 14): enables, IEA
- WDR91 (WD repeat domain 91): enables, IEA; ISS
- PIK3IP1 (phosphoinositide-3-kinase interacting protein 1): enables, ISS; IEA

GO term: phosphatidylinositol 3-kinase inhibitor activity
Binds to and decreases the activity of a phosphatidylinositol 3-kinase (PI3K).
Identifier: GO:0141039
Parent terms: is a phosphatidylinositol 3-kinase regulator activity
